Gene list: PMC3576254 F5
Species: Homo sapiens
Database: Enrichr library PFOCR Pathways 2023
Study: PMC3576254
Set type: genes read from a pathway figure of a published paper
Resource: https://pfocr.wikipathways.org/

Genes (16):
- APC (APC regulator of Wnt signaling pathway)
- ATF2 (activating transcription factor 2)
- CAT (catalase)
- DAO (D-amino acid oxidase)
- DAXX (death domain associated protein)
- FAS (Fas cell surface death receptor)
- FLNA (filamin A)
- JUN (Jun proto-oncogene, AP-1 transcription factor subunit)
- LEP (leptin)
- MAK (male germ cell associated kinase)
- MAX (MYC associated transcriptional regulator X)
- NCSTN (nicastrin)
- NF1 (neurofibromin 1)
- PC (pyruvate carboxylase)
- PCX
- REST (RE1 silencing transcription factor)
